# Fatigue Syndrome, Chronic

Organism: Homo sapiens
Source: Harmonizome dataset HuGE Navigator Gene-Phenotype Associations
Set type: phenotype
Association: gene-phenotype associations by automated GWAS curation
Measurement: genetic association by text-mining

Genes (68):
- ACE (angiotensin I converting enzyme)
- ADRA2A (adrenoceptor alpha 2A)
- ADRB1 (adrenoceptor beta 1)
- ADRB2 (adrenoceptor beta 2)
- COMT (catechol-O-methyltransferase)
- CRHR1 (corticotropin releasing hormone receptor 1)
- CRHR2 (corticotropin releasing hormone receptor 2)
- DISC1 (DISC1 scaffold protein)
- GCH1 (GTP cyclohydrolase 1)
- GRIK2 (glutamate ionotropic receptor kainate type subunit 2)
- HLA-A (major histocompatibility complex, class I, A)
- HLA-B (major histocompatibility complex, class I, B)
- HLA-C (major histocompatibility complex, class I, C)
- HLA-DQA1 (major histocompatibility complex, class II, DQ alpha 1)
- HLA-DQB1 (major histocompatibility complex, class II, DQ beta 1)
- HLA-DRB1 (major histocompatibility complex, class II, DR beta 1)
- HTR1A (5-hydroxytryptamine receptor 1A)
- HTR1E (5-hydroxytryptamine receptor 1E)
- HTR2A (5-hydroxytryptamine receptor 2A)
- HTR2B (5-hydroxytryptamine receptor 2B)
- HTR2C (5-hydroxytryptamine receptor 2C)
- HTR3A (5-hydroxytryptamine receptor 3A)
- HTR3B (5-hydroxytryptamine receptor 3B)
- HTR4 (5-hydroxytryptamine receptor 4)
- HTR5A (5-hydroxytryptamine receptor 5A)
- HTR6 (5-hydroxytryptamine receptor 6)
- HTR7 (5-hydroxytryptamine receptor 7)
- ICAM1 (intercellular adhesion molecule 1)
- IFNG (interferon gamma)
- IL10 (interleukin 10)
- IL17F (interleukin 17F)
- IL1B (interleukin 1 beta)
- IL1R1 (interleukin 1 receptor type 1)
- IL1RN (interleukin 1 receptor antagonist)
- IL4 (interleukin 4)
- IL6 (interleukin 6)
- KIR2DL1 (killer cell immunoglobulin like receptor, two Ig domains and long cytoplasmic tail 1)
- KIR2DL2 (killer cell immunoglobulin like receptor, two Ig domains and long cytoplasmic tail 2)
- KIR2DL3 (killer cell immunoglobulin like receptor, two Ig domains and long cytoplasmic tail 3)
- KIR2DL4 (killer cell immunoglobulin like receptor, two Ig domains and long cytoplasmic tail 4)
- KIR2DL5A (killer cell immunoglobulin like receptor, two Ig domains and long cytoplasmic tail 5A)
- KIR2DS1 (killer cell immunoglobulin like receptor, two Ig domains and short cytoplasmic tail 1)
- KIR2DS2 (killer cell immunoglobulin like receptor, two Ig domains and short cytoplasmic tail 2)
- KIR2DS3 (killer cell immunoglobulin like receptor, two Ig domains and short cytoplasmic tail 3)
- KIR2DS4 (killer cell immunoglobulin like receptor, two Ig domains and short cytoplasmic tail 4 (gene/pseudogene))
- KIR2DS5 (killer cell immunoglobulin like receptor, two Ig domains and short cytoplasmic tail 5)
- KIR3DL1 (killer cell immunoglobulin like receptor, three Ig domains and long cytoplasmic tail 1)
- KIR3DL2 (killer cell immunoglobulin like receptor, three Ig domains and long cytoplasmic tail 2)
- KIR3DL3 (killer cell immunoglobulin like receptor, three Ig domains and long cytoplasmic tail 3)
- KIR3DS1 (killer cell immunoglobulin like receptor, three Ig domains and short cytoplasmic tail 1)
- MAOA (monoamine oxidase A)
- MAOB (monoamine oxidase B)
- MBL2 (mannose binding lectin 2)
- MOK (MOK protein kinase)
- NPAS2 (neuronal PAS domain protein 2)
- NR3C1 (nuclear receptor subfamily 3 group C member 1)
- POMC (proopiomelanocortin)
- RNASEK (ribonuclease K)
- SELE (selectin E)
- SELL (selectin L)
- SERPINA6 (serpin family A member 6)
- SLC11A1 (solute carrier family 11 member 1)
- SLC6A4 (solute carrier family 6 member 4)
- TGFB1 (transforming growth factor beta 1)
- TH (tyrosine hydroxylase)
- TNF (tumor necrosis factor)
- TPH2 (tryptophan hydroxylase 2)
- VDR (vitamin D receptor)
